production of small RNA involved in gene silencing by RNA (GO:0070918)
Caenorhabditis elegans, WormEnrichr library GO Biological Process AutoRIF

Set type: genes linked to the term through PubMed papers that mention both

Genes (12):
- dcr-1 (Death-promoting deoxyribonuclease)
- drh-3 (Helicase ATP-binding domain-containing protein)
- ego-1 (RNA-directed RNA polymerase)
- ekl-1 (Tudor domain-containing protein)
- elo-1 (Long chain fatty acid elongase 1)
- elo-2 (Long chain fatty acid elongase 2)
- lin-14 (Protein lin-14)
- mut-7 (Exonuclease mut-7)
- nrde-3 (Nuclear RNAi defective-3 protein)
- rde-1 (Piwi domain-containing protein)
- rde-2 (CABIT domain-containing protein;SH2 domain-containing protein)
- rde-4 (DRBM domain-containing protein)
